# Splenomegaly

Organism: Homo sapiens
Source: Enrichr library Rare Diseases AutoRIF Gene Lists
Set type: genes associated with a disease
Resource: https://amp.pharm.mssm.edu/geneshot/

Genes (101):
FAS, TP53, SRSF2, MPL, LYN, FLT3, IL10, CD4, CD7, BCL2, MARCO, CSF3R, SRI, SCT, IDH1, CD86, ABO, CD22, EZH2, TLR9, MYD88, TNF, F2, BCR, CBL,
CD14, ASXL1, GBA1, AGA, POLE, HBB, MYC, ATM, NPC2, CD19, NRAS, CD1A, STAT3, PKHD1, CD44, MTOR, FOXP3, FASLG, CXCL12, UNC13D, JAK2, CD2, TET2, TG, GATA1,
FIP1L1, TPO, TLR7, CD40, BRAF, CD34, SMPD1, CRP, CD79A, ITCH, ACE, HP, BAX, TNFSF13B, CD68, EPO, PIP, JAK1, KY, NPC1, ABL1, SCD, CASP8, HBA2, BAD,
GAN, F3, TLR4, CALR, XIAP, KIT, CD38, SRC, PDGFRA, IL17C, KRAS, CD79B, CD28, CD5, APC, CD33, APOE, CDA, REN, RUNX1, G6PD, NODAL, CD27, C3, PRF1,
EFS
